Organism: Macaca mulatta
Source: Gene Ontology annotations
Aspect: biological process
Evidence codes: IBA biological aspect of ancestor; IEA electronic annotation

Genes annotated directly (1):
- RFT1: involved in, IBA; IEA

GO term: glycolipid translocation
The translocation, or flipping, of glycolipid molecules from one monolayer of a membrane bilayer to the opposite monolayer.
Identifier: GO:0034203
Parent terms: is a lipid translocation; is a glycolipid transport
